Organism: Homo sapiens
Source: GenCC gene-disease validity submissions

Genes (2):
- TSHZ1 (teashirt zinc finger homeobox 1): limited (autosomal dominant, Ambry Genetics)
- HOXD10 (homeobox D10): limited (autosomal dominant, Ambry Genetics); limited (autosomal dominant, Labcorp Genetics (formerly Invitae)) PMID:15146389 PMID:16450407; limited (autosomal dominant, PanelApp Australia) PMID:15146389 PMID:16450407

Disease: congenital vertical talus
Identifier: MONDO:0008652
